pectoral girdle
Danio rerio, Alliance of Genome Resources curated wild-type expression

Anatomical cluster of paired dermal and endochondral bones that attaches to the dorso-posterior part of the cranium, and support the radials and pectoral fin. It consists of two components: the primary pectoral girdle consisting of the endochondral coracoid, scapula and mesocoracoid bones, and the secondary pectoral girdle consisting of the dermal posttemporal, supracleithrum, cleithrum and poscleithrum(thra) bones.

Identifier: ZFA:0000407
Synonyms: pectoral girdles
Parent terms: is a anatomical entity; is a anatomical cluster; part of pectoral fin skeleton
Child terms with annotated genes: cleithrum (86); scapulocoracoid (6)
Aspect: zebrafish anatomy

Genes expressed here (4):
- atoh8 (atonal bHLH transcription factor 8): (Larval:Day 5, RNA in situ) PMID:40152384
- sod3b (superoxide dismutase 3, extracellular b): (Adult, RT-PCR) PMID:33476796
- sox9a (SRY-box transcription factor 9a): (Larval:Protruding-mouth, RNA in situ) PMID:22761277
- st3gal4 (ST3 beta-galactoside alpha-2,3-sialyltransferase 4): (Hatching:Long-pec, RNA in situ) PMID:25534026

Further genes annotated to more specific terms (88):
- tmed9 (transmembrane p24 trafficking protein 9)
- serpinh1b (serpin peptidase inhibitor, clade H (heat shock protein 47), member 1b)
- bgnb (biglycan b)
- dnajb11 (DnaJ heat shock protein family (Hsp40) member B11)
- tnmd (tenomodulin)
- scxa (scleraxis bHLH transcription factor a)
- bmp2a (bone morphogenetic protein 2a)
- klf2b (KLF transcription factor 2b)
- mef2cb (myocyte enhancer factor 2cb)
- col1a1a (collagen, type I, alpha 1a)
- satb2 (SATB homeobox 2)
- ssr3 (signal sequence receptor, gamma)
- bmp2b (bone morphogenetic protein 2b)
- swap70b (switching B cell complex subunit SWAP70b)
- spp1 (secreted phosphoprotein 1)
- runx2a (RUNX family transcription factor 2a)
- panx3 (pannexin 3)
- col11a1a (collagen, type XI, alpha 1a)
- asph (aspartate beta-hydroxylase)
- ncam1a (neural cell adhesion molecule 1a)
- rcn3 (reticulocalbin 3, EF-hand calcium binding domain)
- rcn1 (reticulocalbin 1, EF-hand calcium binding domain)
- notch2 (notch receptor 2)
- kazald3 (Kazal-type serine peptidase inhibitor domain 3)
- lhfpl6 (LHFPL tetraspan subfamily member 6)
- sec23a (Sec23 homolog A, coat complex II component)
- bmper (BMP binding endothelial regulator)
- sec31a (SEC31 homolog A, COPII coat complex component)
- gmppab (GDP-mannose pyrophosphorylase Ab)
- runx2b (RUNX family transcription factor 2b)
- mgp (matrix Gla protein)
- nucb2a (nucleobindin 2a)
- surf4l (surfeit 4, like)
- pdia5 (protein disulfide isomerase family A, member 5)
- runx3 (RUNX family transcription factor 3)
- copa (coat protein complex I subunit alpha)
- hdlbpa (high density lipoprotein binding protein a)
- papss2b (3'-phosphoadenosine 5'-phosphosulfate synthase 2b)
- st3gal8 (ST3 beta-galactoside alpha-2,3-sialyltransferase 8)
- sp7 (Sp7 transcription factor)
- krtcap2 (keratinocyte associated protein 2)
- arcn1b (archain 1b)
- ssr1 (signal sequence receptor, alpha)
- col10a1a (collagen, type X, alpha 1a)
- col5a2a (collagen, type V, alpha 2a)
- col27a1a (collagen, type XXVII, alpha 1a)
- plod2 (procollagen-lysine, 2-oxoglutarate 5-dioxygenase 2)
- bgna (biglycan a)
- c8a (complement C8 alpha chain)
- enpp1 (ectonucleotide pyrophosphatase/phosphodiesterase 1)
- kdelr2a (KDEL endoplasmic reticulum protein retention receptor 2a)
- cyp26b1 (cytochrome P450 family 26 subfamily B member 1)
- abcc6a (ATP binding cassette subfamily C member 6a)
- ldlrap1a (low density lipoprotein receptor adaptor protein 1a)
- col2a1a (collagen, type II, alpha 1a)
- ctsk (cathepsin K)
- abcc6b.1 (ATP binding cassette subfamily C member 6b, tandem duplicate 1)
- col11a2 (collagen, type XI, alpha 2)
- mef2ca (myocyte enhancer factor 2ca)
- pak1 (p21 protein (Cdc42/Rac)-activated kinase 1)
- ins (preproinsulin)
- col1a2 (collagen, type I, alpha 2)
- sgms2a (sphingomyelin synthase 2a)
- cadm1b (cell adhesion molecule 1b)
- tcf7 (transcription factor 7)
- serpinf1 (serpin peptidase inhibitor, clade F (alpha-2 antiplasmin, pigment epithelium derived factor), member 1)
- zgc:63569 (zgc:63569)
- uap1 (UDP-N-acetylglucosamine pyrophosphorylase 1)
- gadd45ba (growth arrest and DNA damage inducible beta a)
- sdc2 (syndecan 2)
- plod3 (procollagen-lysine, 2-oxoglutarate 5-dioxygenase 3)
- xirp2a (xin actin binding repeat containing 2a)
- flnba (filamin B a)
- ckap4 (cytoskeleton associated protein 4)
- col2a1b (collagen, type II, alpha 1b)
- dlx5a (distal-less homeobox 5a)
- bambib (BMP and activin membrane bound inhibitor b)
- phospho1 (phosphoethanolamine/phosphocholine phosphatase 1)
- cdh11 (cadherin 11, type 2, OB-cadherin (osteoblast))
- sparc (secreted protein, acidic, cysteine-rich (osteonectin))
- cd81b (CD81 molecule b)
- bglap (bone gamma-carboxyglutamate protein)
- thbs1b (thrombospondin 1b)
- stc2a (stanniocalcin 2a)
- insb (preproinsulin b)
- sec13 (SEC13 homolog, nuclear pore and COPII coat complex component)
- entpd5a (ectonucleoside triphosphate diphosphohydrolase 5a)
- rchy1 (ring finger and CHY zinc finger domain containing 1)
